Organism: Homo sapiens
Source: Enrichr library CM4AI U2OS Protein Localization Assemblies
Set type: subunits of a protein complex or assembly
Resource: https://cm4ai.org/

Genes (27):
- APTX (aprataxin)
- RNF146 (ring finger protein 146)
- HMCES (5-hydroxymethylcytosine binding, ES cell specific)
- XRCC5 (X-ray repair cross complementing 5)
- POLR1B (RNA polymerase I subunit B)
- TSEN2 (tRNA splicing endonuclease subunit 2)
- POT1 (protection of telomeres 1)
- XRCC4 (X-ray repair cross complementing 4)
- LIG4 (DNA ligase 4)
- LRIG3 (leucine rich repeats and immunoglobulin like domains 3)
- PAXX (PAXX non-homologous end joining factor)
- TET2 (tet methylcytosine dioxygenase 2)
- RANGRF (RAN guanine nucleotide release factor)
- APLF (aprataxin and PNKP like factor)
- XRCC6 (X-ray repair cross complementing 6)
- RFWD3 (ring finger and WD repeat domain 3)
- TIMELESS (timeless circadian regulator)
- ZNF398 (zinc finger protein 398)
- TNKS (tankyrase)
- CHD1L (chromodomain helicase DNA binding protein 1 like)
- POLR1A (RNA polymerase I subunit A)
- TSEN54 (tRNA splicing endonuclease subunit 54)
- FARSB (phenylalanyl-tRNA synthetase subunit beta)
- TERF1 (telomeric repeat binding factor 1)
- PNKP (polynucleotide kinase 3'-phosphatase)
- COLEC12 (collectin subfamily member 12)
- XRCC1 (X-ray repair cross complementing 1)

Gene list: DNA REPAIR AND TELOMERE MAINTENANCE COMPLEX
